Set: MP:0002276 abnormal lung interstitium morphology
Species: Mus musculus
Database: Enrichr library MGI Mammalian Phenotype 2017
Set type: genes associated with a phenotype

Genes (13):
Bloc1s6, Cebpa, Crebbp, Cyld, Errfi1, Fbln1, Hat1, Lyz1, Pthlh, Sftpc, Sharpin, Stk40, Wnt5a
